Organism: Rattus norvegicus
Source: SMPDB, Enrichment Map gene sets
Note: members projected from human orthologs

Genes (3):
Gpi, Ugt8, Gusb

Pathway: Glycogenosis, Type VI. Hers Disease
Identifier: SMP0120619
